METRNL (Homo sapiens): relations recorded in curated interaction databases

METRNL interacts with A2M (IntAct/BioGRID) [PMID 28514442, 33961781]; ADIPOQ (BioGRID) [PMID 33961781]; ALPP (BioGRID) [PMID 33961781]; ASIC4 (BioGRID) [PMID 33961781]; BCAN (BioGRID) [PMID 33961781]; BRICD5 (BioGRID) [PMID 33961781]; BTLA (BioGRID) [PMID 33961781]; BTNL2 (BioGRID) [PMID 33961781]; C1QB (BioGRID) [PMID 33961781]; CA6 (BioGRID) [PMID 33961781]; CBLN4 (BioGRID) [PMID 33961781]; CCL3 (BioGRID) [PMID 33961781]; CDHR4 (BioGRID) [PMID 33961781]; CFC1 (BioGRID) [PMID 33961781]; CHMP4B (IntAct/BioGRID) [PMID 26496610]; CRIPTO (BioGRID) [PMID 33961781]; CRISP2 (BioGRID) [PMID 33961781]; CST11 (BioGRID) [PMID 33961781]; CST8 (BioGRID) [PMID 33961781]; DEFA5 (IntAct/BioGRID) [PMID 28514442, 33961781]; DNAJB9 (BioGRID) [PMID 33961781]; DNASE1L1 (BioGRID) [PMID 33961781]; EFNA2 (BioGRID) [PMID 33961781]; ELSPBP1 (BioGRID) [PMID 33961781]; EPDR1 (BioGRID) [PMID 33961781].
METRNL interacts with EPHA7 (BioGRID) [PMID 33961781]; FMOD (BioGRID) [PMID 33961781]; FSTL4 (BioGRID) [PMID 33961781]; GAA (BioGRID) [PMID 33961781]; GGH (BioGRID) [PMID 33961781]; IDS (BioGRID) [PMID 33961781]; IL5RA (BioGRID) [PMID 33961781]; KLRD1 (BioGRID) [PMID 33961781]; LIPG (BioGRID) [PMID 33961781]; LY86 (BioGRID) [PMID 33961781]; LYZL1 (BioGRID) [PMID 33961781]; MFAP4 (BioGRID) [PMID 33961781]; MSTN (BioGRID) [PMID 33961781]; NAGA (BioGRID) [PMID 33961781]; NCR3 (BioGRID) [PMID 33961781]; OIT3 (BioGRID) [PMID 33961781]; PI15 (BioGRID) [PMID 33961781]; PRG2 (BioGRID) [PMID 33961781]; PRG3 (BioGRID) [PMID 33961781]; RIGI (BioGRID) [PMID 32513696]; SDF2L1 (BioGRID) [PMID 33961781]; SFTPC (BioGRID) [PMID 33961781]; SIRPD (BioGRID) [PMID 33961781]; SLURP1 (BioGRID) [PMID 33961781]; TCTN1 (BioGRID) [PMID 33961781].
METRNL interacts with TM2D3 (BioGRID) [PMID 33961781]; TMEM25 (BioGRID) [PMID 33961781]; TMEM87A (BioGRID) [PMID 33961781]; TRGV3 (BioGRID) [PMID 33961781].